Organism: Homo sapiens
Source: Harmonizome dataset Pathway Commons Protein-Protein Interactions
Set type: interacting protein
Association: protein-protein associations from low-throughput or high-throughput protein-protein interaction data
Measurement: association by data aggregation

Genes (829):
AARS1, ABCE1, ABCF1, ACACA, ACAT1, ACLY, ACO2, ACOT13, ACP1, ACSM3, ACTBL2, ACTC1, ACTN4, ACTR2, ACTR3, ADAMTSL4, ADARB1, AFDN, AGFG1, AHNAK, AIMP2, AK2, AKR1C1, AKR7A2, ALDH18A1,
ALDH1B1, ALDOA, ALYREF, ANKHD1, ANKRD17, ANP32B, ANXA1, ANXA2, AP2A1, AP2A2, AP2B1, AP2M1, AP2S1, APOBEC3C, APOE, APRT, ARCN1, ARF5, ARF6, ARHGEF1, ARL2, ARPC3, ARPC4, ASNS, ATAD3A,
ATP5F1A, ATP5F1B, ATP5F1C, ATP5ME, ATP5PO, ATP6V1B2, ATXN2L, BAG2, BAG6, BLVRB, BMI1, BMP2K, BMS1, BOLA2, BRIX1, BROX, BUB3, BYSL, BZW2, C1QBP, C8orf33, CACYBP, CAD, CAND1, CAP1,
CAPN1, CAPNS1, CAPRIN1, CAPZA1, CAPZB, CBL, CBX3, CCAR1, CCT2, CCT3, CCT4, CCT5, CCT6A, CCT7, CCT8, CD2AP, CDC5L, CDK1, CEBPA, CELF2, CFL1, CHCHD3, CHD4, CHLSN, CHMP2A,
CHMP4B, CIRBP, CKAP5, CLIC1, CLIC2, CLIC5, CLNS1A, CLTA, CLTB, CLTC, CNBP, CNN2, CNOT1, COASY, COMT, COPA, COPB1, COPE, CORO1B, CORO1C, CPNE1, CPSF6, CPSF7, CRKL, CSE1L,
CSNK1A1, CSNK2A1, CSNK2B, CTSD, CTSH, CUL2, CUL3, DAB2, DARS1, DAZAP1, DBN1, DDOST, DDX1, DDX17, DDX18, DDX21, DDX39B, DDX3X, DDX42, DDX47, DDX5, DDX50, DDX6, DECR1, DHX15,
DHX16, DHX30, DHX9, DIAPH1, DIMT1, DLD, DNAJB1, DNAJB6, DNAJC7, DNM2, DNMT1, DRG1, DYNC1H1, E2F1, EBNA1BP2, ECPAS, EDC4, EEF1B2, EEF1D, EEF1E1, EEF2, EFTUD2, EIF2S1, EIF2S3, EIF3A,
EIF3B, EIF3C, EIF3D, EIF3E, EIF3F, EIF3I, EIF3K, EIF3L, EIF4A1, EIF4A3, EIF4E, EIF4G1, EIF4G2, EIF4H, EIF5, EIF5B, ELAVL1, EMD, EMG1, ENO1, EPB41, EPN1, EPRS1, EPS15, EPS15L1,
ERLIN1, ERLIN2, ESD, ESYT1, ESYT2, ETF1, EXOSC10, EXOSC2, EXOSC3, EXOSC6, FARSB, FASN, FAU, FBL, FDFT1, FEN1, FERMT3, FKBP4, FLNA, FLNB, FLNC, FLOT1, FLOT2, FN1, FSCN1,
FTSJ3, FUBP1, FUBP3, FUS, G3BP1, G6PD, GALE, GALK1, GANAB, GAPDH, GAR1, GART, GCN1, GDI2, GLRX3, GLUD1, GMPS, GNAI3, GNB1L, GNL3, GOLGA7, GP1BB, GRB2, GRK5, GRWD1,
GSTK1, GSTO1, GSTP1, GTF2B, GTPBP1, GTPBP4, H1-10, H1-4, H1-5, H2AC1, H2AZ2, H2BC11, H2BC12, H2BC12L, H2BC13, H3-4, H3C2, H4C6, HADHA, HBA2, HBE1, HBG1, HBG2, HBZ, HDAC1,
HDAC2, HDGF, HEATR1, HIP1, HIP1R, HK2, HMGA1, HMGB1, HMGB2, HNF4A, HNRNPA0, HNRNPA1, HNRNPA2B1, HNRNPA3, HNRNPAB, HNRNPC, HNRNPD, HNRNPDL, HNRNPF, HNRNPH1, HNRNPH2, HNRNPH3, HNRNPK, HNRNPL, HNRNPM,
HNRNPR, HNRNPU, HP1BP3, HSD17B10, HSP90AA1, HSP90AB1, HSPA1B, HSPA5, HSPA8, HSPA9, HSPB1, HSPD1, HSPE1, HSPG2, IARS1, IDI1, IGF2BP1, IGF2BP2, IGF2BP3, IGF2R, IGHG1, ILF3, ILK, IMMT, IMPDH2,
INPPL1, INTS10, INTS13, INTS14, INTS15, IPO4, IPO5, IPO7, IQGAP1, IST1, ITGA4, ITGA5, ITGAV, ITGB1, ITSN2, KANK2, KARS1, KHSRP, KIDINS220, KIF2A, KIF2C, KPNA1, KPNA2, KPNA3, KPNA4,
KPNA6, KPNB1, KRT1, KRT10, KRT16, KRT18, KRT19, KRT2, KRT31, KRT5, KRT6A, KRT8, KRT9, LARP1, LARS1, LASP1, LCP1, LDHA, LDHB, LGALS1, LMNA, LMNB1, LONP1, LRBA, LRPPRC,
LRRC59, LSM12, LSM3, LYPLA1, LYPLA2, MACF1, MACROD1, MACROH2A1, MAP4, MAPK1, MAPRE1, MARS1, MATR3, MAX, MBNL1, MCM2, MCM3, MCM4, MCM5, MCM6, MCM7, MDH2, MDN1, MEMO1, MIF,
MKI67, MPP1, MRPL13, MRPL19, MRPL43, MRPS23, MRPS28, MRPS34, MRPS6, MSN, MTHFD1, MTREX, MYBBP1A, MYC, MYH10, MYH9, MYL12B, MYL4, MYL6, MYO18A, NAA15, NAA38, NACA, NAPA, NAPG,
NARS1, NAT10, NCBP1, NDUFA2, NDUFA5, NDUFA9, NDUFS1, NDUFS3, NDUFV2, NECAP2, NHP2, NMD3, NONO, NOP2, NOP56, NOP58, NPM1, NQO1, NSUN2, NTPCR, NUCLEOLIN, NUDC, NUDT21, NUP153, NUP155,
NUP205, NUP210, NUP214, NUP50, NUP93, OLA1, PA2G4, PABPC1, PABPC4, PAFAH1B2, PAFAH1B3, PAICS, PARP1, PCBP1, PCBP2, PCM1, PCMT1, PCNA, PDAP1, PDCD10, PDCD5, PDCD6, PDCD6IP, PDHA1, PDHB,
PDIA6, PDLIM5, PELP1, PES1, PFDN2, PFKL, PFKP, PFN1, PGAM5, PGK1, PHB1, PHB2, PHF5A, PHGDH, PI4KA, PICALM, PIK3R2, PIN1, PKM, PLEC, PML, PMVK, PNP, POLDIP3, POLR1C,
POLR2C, POLRMT, PPA1, PPIA, PPID, PPIH, PPIL1, PPP1CA, PPP1CB, PPP1CC, PPP2CA, PPP2R1A, PPT1, PRDX1, PRDX2, PRDX3, PRDX6, PRKCB, PRKDC, PRMT1, PRMT5, PRPF19, PRPF3, PRPF4, PRPF8,
PRPS2, PRRC2C, PSIP1, PSMA1, PSMA2, PSMA3, PSMA4, PSMA5, PSMA6, PSMA7, PSMB1, PSMB2, PSMB3, PSMB5, PSMB6, PSMC5, PSMC6, PSMD11, PSMD12, PSMD13, PSMD2, PSMD9, PSME3, PSMG1, PSMG2,
PTBP1, PTGES3, PTPN11, PTPN23, PUF60, PUM1, PWP2, PYCR1, QARS, QKI, RAB10, RAB11B, RAB35, RAB5C, RAB7A, RAC1, RAC2, RACK1, RAE1, RALY, RAN, RANBP1, RAP1B, RAP2B, RARA,
RARS1, RAVER1, RBBP4, RBM12, RBM14, RBM3, RBM39, RBM4, RBMX, RCC1, RCC2, RFC1, RFC4, RFC5, RNF2, RNH1, RPA1, RPA2, RPL10, RPL10A, RPL11, RPL12, RPL13, RPL13A, RPL14,
RPL15, RPL17, RPL18, RPL18A, RPL19, RPL21, RPL22, RPL23, RPL23A, RPL24, RPL26, RPL27A, RPL28, RPL29, RPL30, RPL31, RPL32, RPL34, RPL35, RPL35A, RPL36, RPL38, RPL4, RPL5, RPL6,
RPL7, RPL7A, RPL8, RPLP0, RPLP2, RPN1, RPS10, RPS11, RPS13, RPS14, RPS15, RPS15A, RPS16, RPS18, RPS19, RPS2, RPS20, RPS21, RPS23, RPS24, RPS25, RPS26, RPS27, RPS28, RPS3,
RPS3A, RPS4X, RPS5, RPS6, RPS7, RPS8, RPS9, RPSA, RRP1B, RSL1D1, RSL24D1, RSU1, RTCB, RTRAF, RUVBL2, S100A7, S100A8, SAR1A, SAR1B, SART3, SCAP, SCRIB, SDCBP, SDHA, SDHB,
SEC22B, SEC23B, SEC24C, SEC31A, SEC61B, SEPTIN2, SEPTIN7, SEPTIN9, SET, SF1, SF3A3, SF3B1, SF3B3, SFPQ, SIPA1, SIRT7, SLC25A1, SLC25A3, SLC25A5, SLC2A1, SLC3A2, SLIRP, SMAP2, SMARCA4, SMARCA5,
SMC3, SMCHD1, SNAP23, SND1, SNRNP200, SNRNP70, SNRPA, SNRPA1, SNRPB, SNRPD1, SNRPD2, SNRPD3, SNRPE, SNRPF, SNU13, SNX3, SPTBN1, SRI, SRM, SRP14, SRP9, SRPK1, SRSF1, SRSF2, SRSF3,
SRSF5, SRSF6, SRSF7, SRSF9, SSB, SSBP1, SSR1, SSRP1, ST13, STAT5B, STAU1, STIP1, STMN1, STOM, STON2, STX4, STXBP3, SUB1, SUMO2, SUPT16H, SUPT5H, SYK, SYNCRIP, TAF1, TAGLN2,
TARDBP, TARS1, TBC1D15, TCERG1, TCP1, TERF2IP, TFAM, TFRC, TGM2, TIA1, TIAL1, TK1, TKT, TLN1, TMPO, TNPO1, TOMM34, TOP1, TOP2A, TPM3, TPR, TRAF6, TRAP1, TRIM28, TSR1,
TTC9C, TTLL12, TUBB, TUBB4B, TUBB6, TUFM, TXN, TYMS, U2AF1, U2AF2, UBAP2L, UBC, UBE2L3, UBE2M, UBE2N, UBL5, UCK2, UPF1, USP15, USP39, UTP18, VAMP8, VAPA, VARS1, VASP,
VCAM1, VCL, VCP, VDAC1, VDAC2, VIM, VPS26A, VPS28, VPS35, VTA1, WDR36, WDR5, XPO1, XPO5, XRCC5, XRCC6, YARS1, YBX1, YES1, YTHDF2, YWHAB, YWHAE, YWHAG, YWHAH, YWHAQ,
YWHAZ, ZC3HAV1, ZW10, ZYX

Gene list: MRTO4
mRNA turnover 4 homolog (S. cerevisiae). This gene encodes a protein sharing a low level of sequence similarity with ribosomal protein P0. While the precise function of the encoded protein is currently unknown, it appears to be involved in mRNA turnover and ribosome assembly. [provided by RefSeq, Jul 2008] (NCBI Entrez Gene Database, 51154)
Link: http://www.ncbi.nlm.nih.gov/gene/51154
